# resistance to ricinoleic acid

Organism: Schizosaccharomyces pombe
Source: PomBase single-locus phenotype annotations

An increased chemical resistance phenotype observed in the vegetative growth phase of the life cycle in which cells grow in the presence of a higher concentration of ricinoleic acid than normal.

Genes whose perturbation gives this phenotype (2):
- plg7 (1-alkyl-2-acetylglycerophosphocholine esterase): plg7+ (wild_type, Overexpression, cell growth assay) PMID:23700240
- ptl2 (triacylglycerol lipase): ptl2+ (wild_type, Overexpression, Other) PMID:25109267

Identifier: FYPO:0003396
Synonyms: resistance to ricinoleic acid during vegetative growth; resistant to ricinoleic acid
Parent terms: is a increased resistance to chemical during vegetative growth
